# GOBP_ENDOSOME_MEMBRANE_TUBULATION

Organism: Mus musculus
Source: MSigDB 2026.2.Mm, GO biological process

endosome membrane tubulation

Members (5):
Coro1c Micall2 Snx1 Snx5 Tmcc1

Exact source: GO:0097750
